Hepatitis C virus (isolate 1): curated Gene Ontology annotations
Source: UniProt-GOA
Evidence codes: EXP inferred from experiment; IPI physical interaction; ISS sequence or structural similarity

ATP hydrolysis activity (molecular function, GO:0016887)
- P26664 (Genome polyprotein): enables, ISS

protein binding (molecular function, GO:0005515)
- P26664: enables, IPI with UniProtKB:P42224 PMID:16940534; enables, IPI with UniProtKB:Q91XE4 PMID:23010594; enables, IPI with UniProtKB:Q9UKC9 PMID:15893726

ribonucleoside triphosphate phosphatase activity (molecular function, GO:0017111)
- P26664: enables, ISS

host cell cytoplasm (cellular component, GO:0030430)
- P26664: located in, ISS

host cell endoplasmic reticulum membrane (cellular component, GO:0044167)
- P26664: located in, EXP PMID:12082096; located in, EXP PMID:7491770; located in, ISS

host cell lipid droplet (cellular component, GO:0044186)
- P26664: located in, ISS

host cell mitochondrial membrane (cellular component, GO:0044191)
- P26664: located in, EXP PMID:15254168

host cell mitochondrion (cellular component, GO:0033650)
- P26664: located in, ISS

host cell nucleus (cellular component, GO:0042025)
- P26664: located in, ISS

host cell plasma membrane (cellular component, GO:0020002)
- P26664: located in, ISS
